# Other conditions of brain, NOS

Organism: Homo sapiens
Source: Enrichr library PheWeb 2019
Set type: genes mapped to variants associated with a trait
Resource: http://pheweb.sph.umich.edu/

Genes (17):
TBXAS1, SGCG, RFX2, CCNG1, PRDM16, USP12, NUDT12, SNTG1, DDX46, TET2, COL24A1, ADPRHL1, LINGO2, ZBED5, RDH10, TMEFF2, SORCS1
